Cell type: Mesenchymal cell, Adrenal gland
Species: Mus musculus
Database: CellMarker 2.0
Cell Ontology: CL:0008019
Papers: Single-nuclei transcriptomes from human adrenal gland reveal distinct cellular identities of low and high-risk neuroblastoma tumors. Nature communications 2021 (PMID 34493726)
Tissue: Adrenal gland
Condition: normal

Marker genes (9):
- Pdgfrb (platelet derived growth factor receptor, beta polypeptide): experiment (PMID 34493726)
- Pdgfra (platelet derived growth factor receptor, alpha polypeptide): experiment (PMID 34493726)
- Col1a2 (collagen, type I, alpha 2): experiment (PMID 34493726)
- Cxcl12 (C-X-C motif chemokine ligand 12): experiment (PMID 34493726)
- Col6a3 (collagen, type VI, alpha 3): experiment (PMID 34493726)
- Col12a1 (collagen, type XII, alpha 1): experiment (PMID 34493726)
- Prrx1 (paired related homeobox 1): experiment (PMID 34493726)
- Yap1 (yes-associated protein 1): experiment (PMID 34493726)
- Dcn (decorin): experiment (PMID 34493726)
